Cell type: Astrocyte, Brain, Glioblastoma
Species: Homo sapiens
Database: CellMarker 2.0
Cell Ontology: CL:0000127
Papers: An Integrative Model of Cellular States, Plasticity, and Genetics for Glioblastoma. Cell 2019 (PMID 31327527) | ER stress and UPR activation in glioblastoma: identification of a noncanonical PERK mechanism regulating GBM stem cells through SOX2 modulation. Cell death & disease 2019 (PMID 31534165) | Outer Radial Glia-like Cancer Stem Cells Contribute to Heterogeneity of Glioblastoma. Cell stem cell 2020 (PMID 31901251) | Integrated pharmaco-proteogenomics defines two subgroups in isocitrate dehydrogenase wild-type glioblastoma with prognostic and therapeutic opportunities. Nature communications 2020 (PMID 32620753) | Single-cell RNA-seq reveals that glioblastoma recapitulates a normal neurodevelopmental hierarchy. Nature communications 2020 (PMID 32641768) | EGFR/FOXO3a/BIM signaling pathway determines chemosensitivity of BMP4-differentiated glioma stem cells to temozolomide. Experimental & molecular medicine 2020 (PMID 32788653) | miR-504 modulates the stemness and mesenchymal transition of glioma stem cells and their interaction with microglia via delivery by extracellular vesicles. Cell death & disease 2020 (PMID 33093452) | Characterization and oncolytic virus targeting of FAP-expressing tumor-associated pericytes in glioblastoma. Acta neuropathologica communications 2020 (PMID 33308315)
Tissue: Brain
Condition: Glioblastoma

Marker genes (14):
- FABP7 (fatty acid binding protein 7): experiment (PMID 31901251)
- ALDH1A1 (aldehyde dehydrogenase 1 family member A1): experiment (PMID 32620753)
- SLC1A3 (solute carrier family 1 member 3): reported as GLAST; experiment (PMID 31327527, 32620753)
- S100β: experiment (PMID 32620753)
- HEPACAM (hepatic and glial cell adhesion molecule): experiment (PMID 32620753)
- GFAP (glial fibrillary acidic protein): experiment (PMID 31327527, 31534165, 32788653, 33093452, 33308315, 33607293, 35459228); review (PMID 34383057)
- ALDOC (aldolase, fructose-bisphosphate C): experiment (PMID 33607293)
- CLU (clusterin): experiment (PMID 33607293)
- MLC1 (modulator of VRAC current 1): experiment (PMID 31327527)
- SLC1A2 (solute carrier family 1 member 2): reported as GLT-1; experiment (PMID 32620753)
- S100B (S100 calcium binding protein B): experiment (PMID 31327527, 32620753)
- ATP1A2 (ATPase Na+/K+ transporting subunit alpha 2): experiment (PMID 33607293)
- CD44 (CD44 molecule (IN blood group)): experiment (PMID 32641768)
- GLUL (glutamate-ammonia ligase): experiment (PMID 32620753)
